# TBX15 human tf ARCHS4 coexpression

Organism: Homo sapiens
Source: Enrichr library ARCHS4 TFs Coexp
Set type: genes whose expression correlates most with the named gene across public RNA-seq samples
Resource: http://amp.pharm.mssm.edu/archs4

Genes (299):
SYNPO2, ABLIM2, MYL3, POPDC3, PERM1, MYOZ2, DMD, SYPL2, ASB14, ATP2A2, SRPK3, LRRC20, PPP1R1A, COX6A2, TRIM72, HSPB2-C11orf52, SGCD, APOBEC2, FXYD1, IP6K3, HRC, KLHL34, ARID5B, DES, TRIM63,
STBD1, MYOZ1, FITM1, SGCG, CAPN3, SEMA6C, FYCO1, DCAF6, MYOD1, ASB5, TMEM52, SSPN, CKMT2, CACNG6, RHOBTB1, MLIP, LRRC14B, C10orf71, MAP4, TMOD4, FBXO32, CASQ1, YBX3, MFN2, LBX1,
NT5C1A, CLIC5, MYOT, CASQ2, SPEG, TNNI2, GAMT, SYNPO2L, NEB, ALPK3, KIF13A, OBSCN, CFL2, PTP4A3, TCEA3, JPH2, ART1, ANKRD2, TNNT1, SMPX, AGBL1, CLTCL1, FKBP9, ASB11, BICC1,
RHOQ, MYLK2, SLC25A12, ASB12, PEBP4, ZNF106, DHRS7C, TTN, FILIP1, CAV3, TRIM7, CASTOR2, RPL3L, DYRK1B, GYS1, LRRC39, COQ8A, RBMS3, MUSTN1, RP11-451G4.2, AC013461.1, HHATL, DUSP29, STAC3, TRIM54,
ALPK2, SIX1, NMRK2, AC096949.1, SVIL, SLC20A2, PGM1, CACNB1, SMTNL1, MYOM1, TNNC2, TNNC1, ENO3, PGAM2, DDIT4L, HSPB7, PADI2, SCN1B, MRPL42P4, ASB2, PROB1, HSPB2, CACNA1S, ASB15, CACNA2D1,
OGDH, NRAP, NNT, KLHL41, FBP2, SNTA1, ACTN2, KIF1C, PPP1R3C, SH3BGR, KLHL31, DUSP26, ZBTB47, LRRC30, MYL2, XPO4, CKM, SCN4A, HSPB8, UBR3, PRKG1, MYBPC1, LDHD, ZYG11B, MYOM3,
PRKAA2, SPTB, OPTN, KCNJ12, ATP1B4, NEXN, STYXL2, HSPB3, PLCD4, FLNC, CYP51A1P3, FHL1, TACC2, ANKRD23, PACSIN3, AMPD1, ADPRHL1, UNC45B, LMCD1, MYH7, FHL3, CORO6, S100A1, AK1, SMTNL2,
PPDPFL, PFKM, FEM1A, CMYA5, PPP1R3B, CHRNG, PKIA, COX7A1, PPP1R3A, IDI2, ACTA1, ADSS1, ABRA, SGCA, LDB3, SYNPO, PPP1R27, ACTN3, MACROD1, HSPB6, SYNM, PYGM, KLHL30, NIPSNAP2, XIRP2,
TPM2, BIN1, MYO18A, SETD7, MAMSTR, TMEM38A, FABP3, KCNJ11, CH17-472G23.4, HOXC10, LMOD2, KBTBD12, RPL7P3, MYL1, CTNNA3, ACHE, KBTBD13, CSRP3, PDE4DIP, SLN, RYR1, ATP2A1, MYBPC2, SHISA4, MYH1,
CA3, DMPK, KLHL38, TGM7, NDUFS1, PDLIM3, USP13, LRRC2, PLPP7, FSD2, ADAMTS5, DUSP13B, KCNS3, PRSS42P, NFE2L1, YIPF7, KY, MSS51, FILIP1L, TCAP, MYLK4, GPD1L, TNNI1, TRIM55, ASB10,
CACNG1, PDLIM5, TRDN, SAMD4A, VGLL2, BTBD1, JPH1, MYOZ3, DDR2, RAPSN, UCP3, TNNT3, XIRP1, RTN2, NOS1, RP11-766F14.2, MYL11, GBE1, CYB5R1, KLHL40, ART3, AGL, PFKFB1, CAP2, MB,
PHKG1, MYO18B, FBXO40, MYPN, MFAP5, MYH2, CHRNA10, HJV, CALML6, CAND2, SMYD1, FNDC5, MYADML2, MYOM2, PLN, TXLNB, CLCN1, WI2-1896O14.1, RBM24, SRL, PHKA1, SLC25A4, PRKAG3, SMCO1
